Organism: Homo sapiens
Source: miEAA, miRPathDB GO Biological process mature

microRNAs (1):
hsa-miR-4318

microRNA set: intracellular protein transmembrane transport
